Regulator (lncRNA or gene): KDM7A-DT (KDM7A divergent transcript)
Species: Homo sapiens
Database: LncTarD

Positively regulated targets (1):
- PRAF2 (PRA1 domain family member 2): Gastric cancer, ceRNA(miR-450a-2-3p), cell proliferation(+);cell metastasis(+);cancer progression(+); PMID 33245963
